Disease: Congenital vascular anomaly
Species: Homo sapiens
Database: DisGeNET, all sources
UMLS: C1961121
Class: Congenital Abnormality

Score below 0.1, mostly text-mined (42):
- ENG (endoglin)
- VEGFA (vascular endothelial growth factor A)
- DUSP5 (dual specificity phosphatase 5)
- RASA1 (RAS p21 protein activator 1)
- SLC2A1 (solute carrier family 2 member 1)
- TEK (TEK receptor tyrosine kinase)
- ELMO2 (engulfment and cell motility 2)
- ACTB (actin beta)
- ACVRL1 (activin A receptor like type 1)
- ADRB3 (adrenoceptor beta 3)
- JAG1 (jagged canonical Notch ligand 1)
- BRAF (B-Raf proto-oncogene, serine/threonine kinase)
- KRIT1 (KRIT1 ankyrin repeat containing)
- FGF2 (fibroblast growth factor 2)
- FLNA (filamin A)
- FLT1 (fms related receptor tyrosine kinase 1)
- GDF2 (growth differentiation factor 2)
- IL10 (interleukin 10)
- NTRK1 (neurotrophic receptor tyrosine kinase 1)
- PDCD1 (programmed cell death 1)
- PECAM1 (platelet and endothelial cell adhesion molecule 1)
- PIK3CA (phosphatidylinositol-4,5-bisphosphate 3-kinase catalytic subunit alpha)
- PLG (plasminogen)
- MAPK3 (mitogen-activated protein kinase 3)
- PTEN (phosphatase and tensin homolog)
- CCL2 (C-C motif chemokine ligand 2)
- TAC1 (tachykinin precursor 1)
- TACR1 (tachykinin receptor 1)
- VWF (von Willebrand factor)
- WT1 (WT1 transcription factor)
- NRP2 (neuropilin 2)
- MVP (major vault protein)
- PDCD10 (programmed cell death 10)
- FOXP1 (forkhead box P1)
- CD274 (CD274 molecule)
- SOX18 (SRY-box transcription factor 18)
- AGGF1 (angiogenic factor with G-patch and FHA domains 1)
- WNT10A (Wnt family member 10A)
- MIR424 (microRNA 424)
- C20orf181 (chromosome 20 putative open reading frame 181)
- ARHGAP31 (Rho GTPase activating protein 31)
- IH (Hemihypertrophy)
